Organism: Homo sapiens
Source: Gene Ontology annotations
Aspect: biological process
Further genes annotated only to more specific terms: 597
Evidence codes: IDA direct assay; NAS non-traceable author statement; TAS traceable author statement

Genes annotated directly (7):
- EIF4G2 (eukaryotic translation initiation factor 4 gamma 2): involved in, TAS PMID:9032289
- FOSL2 (FOS like 2, AP-1 transcription factor subunit): involved in, TAS PMID:8954781
- IL17A (interleukin 17A): involved in, TAS PMID:8390535
- MAP3K20 (mitogen-activated protein kinase kinase kinase 20): involved in, NAS PMID:11836244
- OPTN (optineurin): involved in, TAS PMID:9488477
- PTGER3 (prostaglandin E receptor 3): involved in, TAS PMID:10947062
- SNCAIP (synuclein alpha interacting protein): involved in, IDA PMID:16595633

GO term: cell death
Any biological process that results in permanent cessation of all vital functions of a cell. A cell should be considered dead when any one of the following molecular or morphological criteria is met: (1) the cell has lost the integrity of its plasma membrane; (2) the cell, including its nucleus, has undergone complete fragmentation into discrete bodies (frequently referred to as apoptotic bodies). The cell corpse (or its fragments) may be engulfed by an adjacent cell in vivo, but engulfment of whole cells should not be considered a strict criteria to define cell death as, under some circumstances, live engulfed cells can be released from phagosomes (see PMID:18045538).
Identifier: GO:0008219
Parent terms: is a cellular process
Child terms with annotated genes: programmed cell death (598)
